Organism: Rattus norvegicus
Source: Gene Ontology annotations
Aspect: cellular component
Evidence codes: IDA direct assay; IEA electronic annotation; ISO sequence orthology

Genes annotated directly (4):
- Dnm1l (dynamin 1-like): located in, ISO
- Vps35 (VPS35 retromer complex component): located in, ISO
- Src (SRC proto-oncogene, non-receptor tyrosine kinase): located in, IDA PMID:10698670
- Prkn (parkin RBR E3 ubiquitin protein ligase): colocalizes with, IEA | located in, ISO

GO term: mitochondrion-derived vesicle
A vesicle derived via budding from a mitochondrion. These vesicles often contain inner membrane and, much more rarely, cristae.
Identifier: GO:0099073
Synonyms: MDV
Parent terms: is a cytoplasmic vesicle
